Organism: Homo sapiens
Source: ChEA3 tissue library, endocrine glands
Content: genes co-expressed with the factor in samples of this tissue

Co-expressed genes (300):
TDRD3, AC138744.2, RP11-577N1.2, RP11-748H22.1, RP11-142L4.3, RP5-972B16.2, FGF4, AC068137.13, HMGN2P7, AC023491.2, CTD-2576F9.1, SOCS5P4, SLC5A10, FTH1P2, RPL10AP1, DBF4B, HBZ, TFPT, CES3, RP1-278E11.3, PMCHL2, AC145141.1, RP11-220D10.1, PA2G4P2, RDH5,
ARHGAP4, MROH8, RP11-444E17.6, PNKD, SNX29P2, RP11-557J10.3, TAL1, EFCAB3, TPTE2P2, RAB26, AC063976.7, R3HDM4, CYP3A4, RP11-69H7.2, NINJ2, FLJ42102, PRLHR, WNT7A, MTND6P22, KRTAP9-6, SLC47A2, CTD-2179L22.1, OGN, RNASEH1, ASB11,
TAFA5, AP000936.1, EPM2A, ARL6IP6, GSPT1, RPS26P11, RSPH10B, RSPH10B2, NR1H4, RP5-827C21.1, MYCBP, FYB2, ERCC1, DPY19L1P1, SURF2, AC107983.4, CABYR, MEI1, MTSS2, ELP6, GAPDHP58, ADIPOR1, POM121L7P, RPS20P22, RP11-214O14.1,
B4GALT3, RPL10P1, DBF4, ASB9, RP11-25I15.1, PDZK1IP1, RPL23P11, ARPIN, ABI1, CATSPERH, STK17A, AIRIM, UBBP1, TDP2, RP11-438J1.1, KIF5C, NCAM1, ZNF470, MYCBPAP, ZNF585A, LY9, TMEM236, RP11-644F5.10, SPINK1, COQ5,
ALAS2, RP11-74M13.4, MDS2, CDPF1, HOGA1, FIS1, RPL7AP30, BTBD8, ZNF233, TSPAN31, ZNF669, CTC-454I21.3, SAMTOR, TMEM70, GOT1, FTH1P12, TENT5C, MRPS14, CDKN2D, DELEC1, TMSB15B, TMEM205, RPL7AP8, MRPL54, RPS19BP1,
CA2, PRR5, ARHGAP42P4, CEACAM8, HBD, OMD, SYNJ2BP-COX16, ETF1P2, C2CD4A, RASSF9, CTD-2245F17.3, LDLRAD3, MKRN1, AB019441.29, TMEM135, PRR23C, FPGT, RNASE10, KIAA1191, FAM186A, RP11-507M3.1, HSPB9, AC018738.2, DYNLRB1, ZNF596,
MROH7-TTC4, ADPRS, ZFPL1, SOCS5, NACA4P, SLC16A4, CDC34, MRPL30, RPL6P27, ZNF543, RUNDC1, EXOSC8, CTDSP1, ZNF343, PNMA2, FBLN7, ZCCHC3, RNF215, IMMP1L, AC110926.4, SMOX, NFKBID, RPS4XP22, MED17, SETDB2,
NUDCD2, CFAP300, ADAM29, CHTF8, INHBE, SETD2, ACKR2, RFX4, C9orf78, RPS26P3, RP11-51O6.1, MAGEB10, AP1M1, FRRS1, RP5-864K19.6, GUSBP3, TSPAN7, CSMD2, TTC9C, RP3-449O17.1, ZNF99, EXD3, KAT14, IL21R, NAPA,
LRRC37A5P, RPL10P15, ESCO1, HYKK, HEXIM1, APC, TMC2, GAPDHP70, HES2, ZNF100, RPL23AP63, DDX51, HUNK, FRG2, ST20, MYLK3, NCBP3, MEST, ZFP82, BCLAF3, C11orf68, FAXC, NME1, BNIP3L, NDUFA13,
RP11-124L9.1, TUBB4AP1, ZNF496, RP11-613M10.8, RP11-134K1.2, SAV1, C9orf85, MFSD11, GPR155, ISCA1P1, STYX, EGFL8, RAB40C, TMEM78, RPL3P6, FSAF1, RHOBTB1, MAST1, RUNDC3A, FMC1, AC144530.1, HPS1, ASB16, GAPDHP1, ZFPM2,
NSD3, KCNG1, ADAM28, CCDC159, CRLF2, NEO1, EIF2AK4, P2RY6, ECSIT, NUDT1, PCDHB2, PPM1A, NHEJ1, IPO5P1, ALPP, ZNF224, AC104389.1, MTCO1P25, CHST9, ZNF234, GTPBP10, RPL3P2, NCF1, RTRAF, ZKSCAN5,
ODAD3, ZNF227, NIPSNAP2, XXBAC-BCX105G6.12, RNFT2, RBM43, RHPN2, GAPDHP65, EEF1A1P6, FAM217B, KLC2, SLC25A37, C17orf75, OLA1P3, RNF20, KLHL30, SDCCAG8, HBB, DET1, POTEKP, RAB38, MAGI2, NIFKP4, PLK3, WNK1

Transcription factor: ZNF846 (zinc finger protein 846)
